Set: GOBP_CELLULAR_PIGMENT_ACCUMULATION
Species: Mus musculus
Database: MSigDB 2026.2.Mm, GO biological process
Description: cellular pigment accumulation
Exact source: GO:0043482

Members (13):
Oca2, Ap1m1, Cd63, Shroom2, Ap1g1, Bloc1s6, Ankrd27, Rab38, Bloc1s3, Ap3d1, Bloc1s5, Shroom3, Rab32
